negative regulation of proteolysis
Mus musculus, Gene Ontology annotations

Any process that stops, prevents, or reduces the frequency, rate or extent of the hydrolysis of a peptide bond or bonds within a protein.

Identifier: GO:0045861
Synonyms: down regulation of proteolysis; down-regulation of proteolysis; downregulation of proteolysis; negative regulation of peptidolysis
Parent terms: is a regulation of proteolysis; is a negative regulation of protein metabolic process
Regulates: negatively regulates proteolysis
Child terms with annotated genes: negative regulation of peptidase activity (29); negative regulation of protein processing (23); negative regulation of membrane protein ectodomain proteolysis (7)
Aspect: biological process
Evidence codes: IBA biological aspect of ancestor; IDA direct assay; IEA electronic annotation; IMP mutant phenotype; ISO sequence orthology; ISS sequence or structural similarity

Genes annotated directly (15):
- Serpine2 (serine (or cysteine) peptidase inhibitor, clade E, member 2): involved in, ISO; IEA
- Nr1h3 (nuclear receptor subfamily 1, group H, member 3): involved in, IMP PMID:18806227; IEA
- Rab23 (RAB23, member RAS oncogene family): acts upstream of or within, IMP (negatively regulates proteolysis) PMID:16364285
- Nr1h2 (nuclear receptor subfamily 1, group H, member 2): involved in, IMP PMID:18806227; IEA
- Ubxn2a (UBX domain protein 2A): involved in, ISS; IEA; ISO
- Bag6 (BCL2-associated athanogene 6): involved in, IMP PMID:18056262
- Tm4sf20 (transmembrane 4 L six family member 20): involved in, ISS; IEA; ISO
- Spink7 (serine peptidase inhibitor, Kazal type 7 (putative)): involved in, IBA
- Spink12 (serine peptidase inhibitor, Kazal type 12): acts upstream of or within, IDA PMID:16930550 | involved in, IBA; IEA
- Spink5 (serine peptidase inhibitor, Kazal type 5): acts upstream of or within, IMP PMID:15466487
- Cln3 (CLN3 lysosomal/endosomal transmembrane protein, battenin): acts upstream of or within, IMP PMID:10527801
- Spink6 (serine peptidase inhibitor, Kazal type 6): involved in, IBA; IEA
- Trp53 (transformation related protein 53): acts upstream of or within, IMP PMID:23277542
- Wfikkn1 (WAP, FS, Ig, KU, and NTR-containing protein 1): acts upstream of or within, ISO
- Gm36368 (predicted gene, 36368): involved in, IBA

Genes annotated directly: involved in, IEA; ISO (9):
Hdac6, Akt1, Kng1, Cdk5, Plat, Cstb, Kng2, F2, Vtn

Genes annotated directly: involved in, ISO (17):
- Ide (insulin degrading enzyme)
- Stfa1 (stefin A1)
- Csta3 (cystatin A family member 3)
- Csta2 (cystatin A family member 2)
- Stfa2 (stefin A2)
- Cstdc6 (cystatin domain containing 6)
- Serpina5 (serine (or cysteine) peptidase inhibitor, clade A, member 5)
- Stfa2l1 (stefin A2 like 1)
- Timp2 (tissue inhibitor of metalloproteinase 2)
- Stfa3 (stefin A3)
- Cstdc4 (cystatin domain containing 4)
- Serpine1 (serine (or cysteine) peptidase inhibitor, clade E, member 1)
- Cst3 (cystatin C)
- Pik3r1 (phosphoinositide-3-kinase regulatory subunit 1)
- Csta1 (cystatin A1)
- Timp3 (tissue inhibitor of metalloproteinase 3)
- Cstdc5 (cystatin domain containing 5)

Further genes annotated to more specific terms (46):
- A2m (alpha-2-macroglobulin)
- Acp4 (acid phosphatase 4)
- Cast (calpastatin)
- Cdh1 (cadherin 1)
- Chac1 (ChaC, cation transport regulator 1)
- Cpb2 (carboxypeptidase B2)
- Crb2 (crumbs family member 2)
- Ctla2a (cytotoxic T lymphocyte-associated protein 2 alpha)
- Ctsz (cathepsin Z)
- Ecm1 (extracellular matrix protein 1)
- Eppin (epididymal peptidase inhibitor)
- Fetub (fetuin beta)
- Fmr1 (fragile X messenger ribonucleoprotein 1)
- Furin (furin, paired basic amino acid cleaving enzyme)
- Gapdh (glyceraldehyde-3-phosphate dehydrogenase)
- Gas1 (growth arrest specific 1)
- Glg1 (golgi apparatus protein 1)
- Il10 (interleukin 10)
- Il1r2 (interleukin 1 receptor, type II)
- Lrig2 (leucine-rich repeats and immunoglobulin-like domains 2)
- Lrrk2 (leucine-rich repeat kinase 2)
- Mdm2 (MDM2 proto-oncogene)
- Mmp2 (matrix metallopeptidase 2)
- Plau (plasminogen activator, urokinase)
- Ppp1r15a (protein phosphatase 1, regulatory subunit 15A)
- Ptpn3 (protein tyrosine phosphatase, non-receptor type 3)
- Renbp (renin binding protein)
- Serpina1a (serine (or cysteine) peptidase inhibitor, clade A, member 1A)
- Serpina1b (serine (or cysteine) preptidase inhibitor, clade A, member 1B)
- Serpina1d (serine (or cysteine) peptidase inhibitor, clade A, member 1D)
- Serpina1e (serine (or cysteine) peptidase inhibitor, clade A, member 1E)
- Serpinb13 (serine (or cysteine) peptidase inhibitor, clade B (ovalbumin), member 13)
- Serpinb1a (serine (or cysteine) peptidase inhibitor, clade B, member 1a)
- Serpinb1b (serine (or cysteine) peptidase inhibitor, clade B, member 1b)
- Serpinb1c (serine (or cysteine) peptidase inhibitor, clade B, member 1c)
- Serpinb8 (serine (or cysteine) peptidase inhibitor, clade B, member 8)
- Serpinf2 (serine (or cysteine) peptidase inhibitor, clade F, member 2)
- Snx12 (sorting nexin 12)
- Spink1 (serine peptidase inhibitor, Kazal type 1)
- Spink2 (serine peptidase inhibitor, Kazal type 2)
- Spock3 (sparc/osteonectin, cwcv and kazal-like domains proteoglycan 3)
- Thbs1 (thrombospondin 1)
- Timp1 (tissue inhibitor of metalloproteinase 1)
- Timp4 (tissue inhibitor of metalloproteinase 4)
- Tmem98 (transmembrane protein 98)
- Usp17le (ubiquitin specific peptidase 17-like E)
